cancerprone
Homo sapiens, Harmonizome dataset GeneRIF Biological Term Annotations

Set type: biological term
Association: gene-biological term associations from literature-supported statements describing functions of genes
Measurement: association by literature curation

Genes (9):
ATM, CLSPN, FAS, LIMK2, RECQL4, SERPINA1, SHH, TP53, VDR
